Relations of Homo sapiens FAM13C in MSigDB transcription factor motif sets, through Pathway Commons

FAM13C has its expression controlled by DBP; ETS2; FOXA1; FOXF2; HNF1A; IRF1; IRF2; LEF1; RUNX1; RUNX2; SOX9; TFDP1; ZBTB14.